Organism: Mus musculus
Source: Mouse Genome Informatics, Mammalian Phenotype annotations of single-gene genotypes

Genes whose perturbation gives this phenotype (1):
- Galnt3 (polypeptide N-acetylgalactosaminyltransferase 3): Galnt3<tcal>/Galnt3<tcal> PMID:22912827

Phenotype: calcified testicular artery
pathologic deposition of calcium salts in the testicular artery, a branch of the abdominal aorta that supplies blood to the testis
Identifier: MP:0031197
Synonyms: testicular artery calcification
Parent terms: is a calcified artery; is a abnormal testicular artery morphology
